APEX1 (Homo sapiens): relations recorded in curated interaction databases (part 2 of 2)

APEX1 interacts with MYO1C (BioGRID) [PMID 28986522]; MYO5A (BioGRID) [PMID 28986522]; MYO6 (BioGRID) [PMID 28986522]; MYO9A (BioGRID) [PMID 28986522]; MZF1 (BioGRID) [PMID 28986522]; NAA60 (BioGRID) [PMID 28986522]; NAE1 (BioGRID) [PMID 22863883]; NAP1L1 (BioGRID) [PMID 28986522]; NAP1L4 (BioGRID) [PMID 28986522]; NAPB (BioGRID) [PMID 28986522]; NAPRT (BioGRID) [PMID 28986522]; NARF (BioGRID) [PMID 28986522]; NAT1 (BioGRID) [PMID 28986522]; NAT10 (BioGRID) [PMID 34079125]; NBPF26 (BioGRID) [PMID 28986522]; NBPF6 (BioGRID) [PMID 28986522]; NCL (BioGRID) [PMID 28986522]; NDUFB7 (BioGRID) [PMID 28986522]; NDUFS1 (BioGRID) [PMID 28986522]; NECAB3 (BioGRID) [PMID 28986522]; NECTIN2 (BioGRID) [PMID 28986522]; NEDD4 (BioGRID) [PMID 28986522]; NEIL1 (BioGRID) [PMID 28986522]; NEK7 (IntAct/BioGRID) [PMID 32707033]; NELFCD (BioGRID) [PMID 34079125].
APEX1 interacts with NEU1 (BioGRID) [PMID 28986522]; NEURL4 (BioGRID) [PMID 28986522]; NF2 (BioGRID) [PMID 28986522]; NFATC3 (BioGRID) [PMID 28986522]; NFATC4 (BioGRID) [PMID 28986522]; NFE2L1 (BioGRID) [PMID 28986522]; NFE2L2 (IntAct/BioGRID) [PMID 32911434]; NFIC (BioGRID) [PMID 28986522]; NIF3L1 (BioGRID) [PMID 28986522]; NIFK (BioGRID) [PMID 28986522]; NIPBL (BioGRID) [PMID 34079125]; NKIRAS1 (BioGRID) [PMID 28986522]; NKIRAS2 (BioGRID) [PMID 28986522]; NKRF (BioGRID) [PMID 34079125]; NME1 (HPRD) [PMID 12524539]; NME4 (BioGRID) [PMID 28986522]; NME6 (BioGRID) [PMID 28986522]; NMRAL1 (BioGRID) [PMID 31796584]; NOC2L (BioGRID) [PMID 34079125]; NOC3L (BioGRID) [PMID 34079125]; NOL10 (BioGRID) [PMID 34079125]; NOL11 (BioGRID) [PMID 34079125]; NOL3 (BioGRID) [PMID 28986522]; NOL8 (BioGRID) [PMID 34079125]; NOLC1 (BioGRID) [PMID 34079125].
APEX1 interacts with NOP14 (BioGRID) [PMID 34079125]; NOP2 (BioGRID) [PMID 28986522, 34079125]; NOP53 (BioGRID) [PMID 34079125]; NOP56 (BioGRID) [PMID 28986522, 34079125]; NOP58 (BioGRID) [PMID 34079125]; NOXA1 (BioGRID) [PMID 28986522]; NPEPL1 (BioGRID) [PMID 28986522]; NPIPB5 (BioGRID) [PMID 28986522]; NPM1 (BioGRID) [PMID 19188445, 28986522]; NPRL2 (BioGRID) [PMID 28986522]; NPY2R (IntAct/BioGRID) [PMID 30021884]; NR2C1 (BioGRID) [PMID 34079125]; NR4A1 (BioGRID) [PMID 28986522]; NSD1 (BioGRID) [PMID 34079125]; NSD2 (BioGRID) [PMID 28986522, 34079125]; NSD3 (BioGRID) [PMID 34079125]; NSRP1 (BioGRID) [PMID 28986522]; NT5C (BioGRID) [PMID 28986522]; NTAQ1 (BioGRID) [PMID 28986522]; NTRK1 (BioGRID) [PMID 25921289]; NUBP2 (BioGRID) [PMID 28986522]; NUCB1 (BioGRID) [PMID 28986522]; NUCB2 (BioGRID) [PMID 28986522]; NUDT1 (BioGRID) [PMID 28986522]; NUDT12 (BioGRID) [PMID 28986522].
APEX1 interacts with NUDT3 (IntAct/BioGRID) [PMID 21900206]; NUMA1 (BioGRID) [PMID 34079125]; NUMB (BioGRID) [PMID 28986522]; NUP205 (BioGRID) [PMID 34079125]; NUP50 (BioGRID) [PMID 28986522]; NUP62 (BioGRID) [PMID 28986522]; NUP85 (BioGRID) [PMID 28986522]; NUTM2A (BioGRID) [PMID 28986522]; NUTM2D (BioGRID) [PMID 28986522]; NXF1 (BioGRID) [PMID 26344197]; NXF2 (HPRD) [PMID 11073998]; NXF2B (HPRD) [PMID 11073998]; OCEL1 (BioGRID) [PMID 28986522]; OCIAD1 (BioGRID) [PMID 28986522]; ODF2L (BioGRID) [PMID 28986522]; ORC2 (IntAct) [PMID 20808282]; ORC3 (BioGRID) [PMID 28986522]; OSBP2 (BioGRID) [PMID 28986522]; OSBPL7 (BioGRID) [PMID 28986522]; OSR2 (BioGRID) [PMID 28986522]; OSTM1 (BIND) [PMID 15674341]; OTUB1 (IntAct) [PMID 26752685]; OTUD6B (BioGRID) [PMID 26344197]; P2RY2 (BioGRID) [PMID 28986522]; P3H4 (BioGRID) [PMID 28986522].
APEX1 interacts with P4HB (BioGRID) [PMID 28986522]; PABIR2 (BioGRID) [PMID 28986522]; PABPC1 (BioGRID) [PMID 22863883, 28986522]; PAF1 (BioGRID) [PMID 34079125]; PAFAH1B3 (BioGRID) [PMID 28986522]; PAK2 (IntAct) [PMID 17353931]; PAK4 (IntAct) [PMID 29100370]; PAOX (BioGRID) [PMID 28986522]; PAPOLA (BioGRID) [PMID 28986522]; PAPSS2 (BioGRID) [PMID 22863883]; PAQR6 (BioGRID) [PMID 28986522]; PARK7 (BioGRID) [PMID 28986522]; PARP8 (BioGRID) [PMID 28986522]; PAWR (BioGRID) [PMID 28986522]; PBRM1 (BioGRID) [PMID 34079125]; PCED1B-AS1 (BioGRID) [PMID 28986522]; PCM1 (BioGRID) [PMID 28986522]; PCNA (BioGRID/HPRD) [PMID 11601988]; PDCD11 (BioGRID) [PMID 34079125]; PDE10A (BIND) [PMID 15674341]; PDE12 (BioGRID) [PMID 26344197]; PDS5A (BioGRID) [PMID 34079125]; PDS5B (BioGRID) [PMID 34079125]; PDZK1 (BioGRID) [PMID 28986522]; PEDS1 (BioGRID) [PMID 28986522].
APEX1 interacts with PEDS1-UBE2V1 (BioGRID) [PMID 28986522]; PES1 (BioGRID) [PMID 34079125]; PEX12 (BioGRID) [PMID 28986522]; PFAS (BioGRID) [PMID 28986522]; PGS1 (BioGRID) [PMID 28986522]; PHACTR2 (BioGRID) [PMID 28986522]; PHF1 (BioGRID) [PMID 28986522]; PHF10 (BioGRID) [PMID 34079125]; PHF2 (BioGRID) [PMID 34079125]; PHF3 (BioGRID) [PMID 34079125]; PHF8 (BioGRID) [PMID 34079125]; PHLDA3 (BioGRID) [PMID 28986522]; PHPT1 (BioGRID) [PMID 28986522]; PI4KB (BioGRID) [PMID 28986522]; PIAS4 (BioGRID) [PMID 34079125]; PICALM (BioGRID) [PMID 28986522]; PIGB (BioGRID) [PMID 28986522]; PIGP (BioGRID) [PMID 28986522]; PIH1D1 (BioGRID) [PMID 28986522]; PIK3CB (BioGRID) [PMID 28986522]; PINX1 (BioGRID) [PMID 28986522, 34079125]; PISD (BioGRID) [PMID 28986522]; PITPNB (BioGRID) [PMID 28986522]; PITPNM1 (BioGRID) [PMID 28986522]; PITX2 (BioGRID) [PMID 28986522].
APEX1 interacts with PKD1 (BioGRID) [PMID 28986522]; PKP3 (BioGRID) [PMID 28986522]; PKP4 (BioGRID) [PMID 28986522]; PLAGL1 (BioGRID) [PMID 28986522]; PLCB1 (BioGRID) [PMID 28986522]; PLEKHG4 (BioGRID) [PMID 28986522]; PLEKHG5 (BioGRID) [PMID 28986522]; PLK1 (BioGRID) [PMID 28986522]; PLOD2 (BioGRID) [PMID 28986522]; PLS1 (BioGRID) [PMID 33961781]; PLSCR1 (BioGRID) [PMID 28986522]; PLXNB2 (BioGRID) [PMID 28986522]; PMAIP1 (BioGRID) [PMID 32913203]; PML (BioGRID) [PMID 28986522]; POGZ (BioGRID) [PMID 34079125]; POLB (IntAct/BioGRID/HPRD) [PMID 9207062, 17803946, 28986522]; POLD1 (BioGRID) [PMID 28986522]; POLDIP3 (BioGRID) [PMID 28986522]; POLG (BioGRID) [PMID 28986522]; POLI (BioGRID) [PMID 28986522]; POLK (BioGRID) [PMID 28986522]; POLR1B (BioGRID) [PMID 28986522]; POLR1HASP (BioGRID) [PMID 28986522]; POLR2J2 (BioGRID) [PMID 28986522]; POLR3D (IntAct/BioGRID) [PMID 20211142].
APEX1 interacts with POMT1 (BioGRID) [PMID 28986522]; POMT2 (BioGRID) [PMID 28986522]; POR (BioGRID) [PMID 28986522]; PPAN (BioGRID) [PMID 34079125]; PPFIA1 (BioGRID) [PMID 28986522]; PPM1M (BioGRID) [PMID 28986522]; PPOX (BioGRID) [PMID 28986522]; PPP1R12A (BioGRID) [PMID 28986522]; PPP4R1 (BioGRID) [PMID 28986522]; PPP4R3A (BioGRID) [PMID 28986522]; PRDM2 (BioGRID) [PMID 34079125]; PRDM4 (BioGRID) [PMID 28986522]; PRDX6 (BioGRID) [PMID 19188445, 28986522]; PRICKLE3 (BioGRID) [PMID 28986522]; PRICKLE4 (BIND) [PMID 15674341]; PRKDC (IntAct) [PMID 20808282]; PRKN (BioGRID) [PMID 27148961]; PRKRA (BioGRID) [PMID 28986522]; PRKRIP1 (BioGRID) [PMID 28986522]; PRMT5 (BioGRID) [PMID 28986522]; PROM2 (BioGRID) [PMID 28986522]; PRPF19 (BioGRID) [PMID 19188445, 28986522]; PRPF31 (BioGRID) [PMID 34079125]; PRR5L (BioGRID) [PMID 28986522]; PRRC2A (BioGRID) [PMID 28986522].
APEX1 interacts with PSIP1 (BioGRID) [PMID 34079125]; PSMC4 (BioGRID) [PMID 28986522]; PSMC5 (BioGRID) [PMID 28986522]; PSME1 (BioGRID) [PMID 28986522]; PSMG1 (BioGRID) [PMID 22863883]; PSRC1 (BioGRID) [PMID 28986522]; PTOV1 (BioGRID) [PMID 28986522]; PTPDC1 (BioGRID) [PMID 28986522]; PTPRU (BioGRID) [PMID 28986522]; PUF60 (BioGRID) [PMID 34079125]; PUS7 (BioGRID) [PMID 28986522]; QARS1 (BioGRID) [PMID 28986522]; QKI (BioGRID) [PMID 28986522]; R3HCC1 (BioGRID) [PMID 28986522]; R3HDM4 (BioGRID) [PMID 28986522]; RAB43 (BioGRID) [PMID 28986522]; RAB4A (BioGRID) [PMID 37232246]; RAB6B (BioGRID) [PMID 28986522]; RABGGTA (BioGRID) [PMID 28986522]; RACGAP1 (BioGRID) [PMID 34079125]; RAD18 (BioGRID) [PMID 34079125]; RAD21 (BioGRID) [PMID 34079125]; RAD23B (BioGRID) [PMID 28986522]; RAD50 (IntAct) [PMID 20808282]; RAD9B (BioGRID) [PMID 28986522].
APEX1 interacts with RADX (BioGRID) [PMID 34079125]; RAET1E (BioGRID) [PMID 28986522]; RAI1 (BioGRID) [PMID 34079125]; RALGAPA1 (BioGRID) [PMID 28986522]; RAP1GAP (BioGRID) [PMID 28986522]; RAPGEF6 (BioGRID) [PMID 28986522]; RAPH1 (BioGRID) [PMID 28986522]; RARA (BioGRID) [PMID 19188445, 28986522]; RARS1 (BioGRID) [PMID 28986522]; RASGRP1 (BioGRID) [PMID 28986522]; RBM15 (BioGRID) [PMID 28986522]; RBM3 (BioGRID) [PMID 28986522]; RBMS3 (BioGRID) [PMID 28986522]; RBPMS (BioGRID) [PMID 28986522]; REEP4 (BioGRID) [PMID 28986522]; REEP5 (BioGRID) [PMID 28986522]; REST (BioGRID) [PMID 28986522]; RET (BioGRID) [PMID 28986522]; REXO4 (BioGRID) [PMID 28986522, 34079125]; RFC1 (BioGRID) [PMID 34079125]; RFC2 (BioGRID) [PMID 28986522]; RFX5 (BioGRID) [PMID 28986522]; RHOC (BioGRID) [PMID 28986522]; RHOT1 (BioGRID) [PMID 28986522]; RHOT2 (BioGRID) [PMID 28986522].
APEX1 interacts with RIC8A (BioGRID) [PMID 22863883, 28986522]; RIF1 (BioGRID) [PMID 28986522, 34079125]; RILPL1 (BioGRID) [PMID 28986522]; RIMKLB (BioGRID) [PMID 28986522]; RIN2 (BioGRID) [PMID 28986522]; RIOK1 (BIND) [PMID 15674341]; RLF (BioGRID) [PMID 34079125]; RNF10 (BioGRID) [PMID 28986522]; RNF113A (BioGRID) [PMID 34079125]; RNF167 (BioGRID) [PMID 28986522]; RNF169 (BioGRID) [PMID 34079125]; RNF220 (BioGRID) [PMID 28986522]; RNF4 (BioGRID) [PMID 20696907]; RNGTT (BIND) [PMID 15674341]; RNPEP (BioGRID) [PMID 28986522]; RNPS1 (BioGRID) [PMID 28986522]; ROCK2 (BioGRID) [PMID 28986522]; RPA1 (BioGRID) [PMID 24332808]; RPA2 (BioGRID) [PMID 24332808]; RPA3 (BioGRID) [PMID 24332808]; RPAIN (BioGRID) [PMID 28986522]; RPGR (BioGRID) [PMID 28986522]; RPL14 (BioGRID) [PMID 28986522]; RPL3 (BioGRID) [PMID 28986522]; RPL39 (BIND) [PMID 15674341].
APEX1 interacts with RPL4 (BioGRID) [PMID 28986522]; RPL7A (BioGRID) [PMID 28986522]; RPS18 (BioGRID) [PMID 28986522]; RPS20 (BioGRID) [PMID 28986522]; RPS6KB1 (BioGRID) [PMID 28986522]; RPSA (BioGRID) [PMID 19188445]; RPUSD1 (BioGRID) [PMID 28986522]; RREB1 (BioGRID) [PMID 34079125]; RRP12 (BioGRID) [PMID 34079125]; RRP15 (BioGRID) [PMID 34079125]; RRP1B (BioGRID) [PMID 34079125]; RSBN1 (BioGRID) [PMID 28986522, 34079125]; RSBN1L (BioGRID) [PMID 34079125]; RSF1 (BioGRID) [PMID 28986522, 34079125]; RSL1D1 (BioGRID) [PMID 34079125]; RSRP1 (BioGRID) [PMID 28986522]; RTF1 (BioGRID) [PMID 34079125]; RTN2 (BioGRID) [PMID 28986522]; RUBCN (BioGRID) [PMID 28986522]; RUNX1 (BioGRID) [PMID 28986522]; RUSC1 (BioGRID) [PMID 28986522]; RUVBL1 (IntAct) [PMID 20808282]; RUVBL2 (IntAct) [PMID 20808282]; S100PBP (BioGRID) [PMID 28986522]; SAFB (BioGRID) [PMID 28986522].
APEX1 interacts with SANBR (BioGRID) [PMID 28986522]; SAPCD1 (BioGRID) [PMID 28986522]; SARS2 (BioGRID) [PMID 28986522]; SART3 (BioGRID) [PMID 28986522]; SCAF11 (BioGRID) [PMID 34079125]; SCAMP1 (BioGRID) [PMID 35271311]; SCARB2 (BioGRID) [PMID 28986522]; SCFD1 (BioGRID) [PMID 28986522]; SCML2 (BioGRID) [PMID 34079125]; SCRN3 (BioGRID) [PMID 28986522]; SDAD1 (BioGRID) [PMID 34079125]; SDHA (IntAct/BioGRID) [PMID 29128334]; SDHC (BioGRID) [PMID 28986522]; SDR39U1 (BioGRID) [PMID 28986522]; SEC14L2 (BioGRID) [PMID 28986522]; SEC31A (BioGRID) [PMID 28986522]; SEC61A2 (BioGRID) [PMID 28986522]; SEC63 (BIND) [PMID 15674341]; SEMA6D (BioGRID) [PMID 28986522]; SENP7 (BioGRID) [PMID 28986522]; SEPTIN8 (BioGRID) [PMID 28986522]; SERF1A (BioGRID) [PMID 28986522]; SERF1B (BioGRID) [PMID 28986522]; SET (BioGRID/HPRD) [PMID 12524539, 12628186]; SETD2 (BioGRID) [PMID 34079125].
APEX1 interacts with SEZ6 (BioGRID) [PMID 28986522]; SFPQ (BioGRID) [PMID 22939629, 28986522]; SGK1 (BIND) [PMID 15674341]; SGMS1 (BioGRID) [PMID 28986522]; SH3BP2 (BioGRID) [PMID 28986522]; SH3GLB2 (BioGRID) [PMID 28986522]; SHARPIN (BioGRID) [PMID 28986522]; SHKBP1 (BioGRID) [PMID 28986522]; SIKE1 (BioGRID) [PMID 28986522]; SIRT1 (IntAct/BioGRID) [PMID 19934257]; SIRT6 (BioGRID) [PMID 26063178]; SIVA1 (BioGRID) [PMID 28986522]; SLC10A3 (BioGRID) [PMID 28986522]; SLC12A4 (BioGRID) [PMID 28986522]; SLC25A19 (BioGRID) [PMID 28986522]; SLC25A21-AS1 (BioGRID) [PMID 36717926]; SLC25A5 (BioGRID) [PMID 28986522]; SLC29A1 (BioGRID) [PMID 28986522]; SLC2A4RG (BioGRID) [PMID 28986522]; SLC35A2 (BioGRID) [PMID 28986522]; SLC35A3 (BioGRID) [PMID 28986522]; SLC35F2 (BioGRID) [PMID 28986522]; SLC38A9 (BioGRID) [PMID 28986522]; SLC39A7 (BioGRID) [PMID 28986522]; SLC41A2 (BioGRID) [PMID 28986522].
APEX1 interacts with SLC4A2 (BioGRID) [PMID 28986522]; SLC4A7 (BioGRID) [PMID 28986522]; SLC9A1 (BioGRID) [PMID 28986522]; SLIT2 (BioGRID) [PMID 28986522]; SLMAP (BioGRID) [PMID 28986522]; SLU7 (BioGRID) [PMID 34079125]; SMAD4 (BioGRID) [PMID 28986522]; SMAD9 (BioGRID) [PMID 28986522]; SMARCA1 (BioGRID) [PMID 34079125]; SMARCA4 (BioGRID) [PMID 28986522, 34079125]; SMARCAL1 (BioGRID) [PMID 28986522]; SMARCC1 (BioGRID) [PMID 34079125]; SMARCC2 (BioGRID) [PMID 34079125]; SMARCD3 (BioGRID) [PMID 28986522]; SMCHD1 (BioGRID) [PMID 34079125]; SMN1 (BioGRID) [PMID 28986522]; SMN2 (BioGRID) [PMID 28986522]; SMPD1 (BioGRID) [PMID 28986522]; SMTN (BioGRID) [PMID 28986522]; SMUG1 (BioGRID) [PMID 28986522]; SNCA (BioGRID) [PMID 36634849]; SNF8 (BioGRID) [PMID 28986522]; SNHG21 (BioGRID) [PMID 28986522]; SNHG5 (BioGRID) [PMID 28986522]; SNRPD1 (BioGRID) [PMID 22939629].
APEX1 interacts with SNX14 (BioGRID) [PMID 28986522]; SNX22 (BioGRID) [PMID 28986522]; SNX3 (BIND) [PMID 15674341]; SORBS3 (BioGRID) [PMID 28986522]; SPAG9 (BioGRID) [PMID 28986522]; SPATA20 (BioGRID) [PMID 28986522]; SPDYE16 (BioGRID) [PMID 28986522]; SPIDR (BioGRID) [PMID 28986522]; SPOCD1 (BioGRID) [PMID 28986522]; SPRYD7 (BioGRID) [PMID 28986522]; SPTBN1 (BioGRID) [PMID 28986522]; SPTBN2 (BioGRID) [PMID 28986522]; SRCAP (BioGRID) [PMID 34079125]; SREBF2 (BioGRID) [PMID 28986522]; SRFBP1 (BioGRID) [PMID 34079125]; SRGAP2B (BioGRID) [PMID 28986522]; SRPK1 (IntAct/BioGRID) [PMID 23602568]; SRPK2 (IntAct/BioGRID) [PMID 23602568]; SRRM1 (BioGRID) [PMID 28986522]; SRSF5 (BioGRID) [PMID 28986522]; SRSF9 (BioGRID) [PMID 28986522]; SSBP4 (BioGRID) [PMID 28986522]; SSH3 (BioGRID) [PMID 28986522]; SSR2 (BioGRID) [PMID 28986522]; ST3GAL1 (BioGRID) [PMID 28986522].
APEX1 interacts with ST3GAL3 (BioGRID) [PMID 28986522]; ST3GAL4 (BioGRID) [PMID 28986522]; STAG2 (BioGRID) [PMID 34079125]; STAG3L3 (BioGRID) [PMID 28986522]; STAT3 (BioGRID) [PMID 15735682]; STAT6 (BioGRID) [PMID 28986522]; STEEP1 (BioGRID) [PMID 34079125]; STMN3 (BioGRID) [PMID 28986522]; STRBP (BioGRID) [PMID 34079125]; STUB1 (BioGRID) [PMID 28986522]; STX1A (BioGRID) [PMID 28986522]; STYXL1 (BioGRID) [PMID 28986522]; SUCO (BioGRID) [PMID 28986522]; SUMF2 (BioGRID) [PMID 28986522]; SUPT4H1 (BioGRID) [PMID 28986522]; SUPT5H (BioGRID) [PMID 28986522, 34079125]; SURF4 (BioGRID) [PMID 28986522]; SURF6 (BioGRID) [PMID 34079125]; SYNCRIP (IntAct) [PMID 20808282]; TAF1A (BioGRID) [PMID 28986522]; TAMM41 (BioGRID) [PMID 28986522]; TANGO2 (BioGRID) [PMID 28986522]; TAP2 (BioGRID) [PMID 28986522]; TARDBP (BioGRID) [PMID 28986522]; TARS2 (BioGRID) [PMID 28986522].
APEX1 interacts with TAS2R14 (BioGRID) [PMID 28986522]; TAX1BP1 (BioGRID) [PMID 28986522, 33545068]; TBC1D10B (BioGRID) [PMID 28986522]; TBC1D17 (BioGRID) [PMID 28986522]; TBC1D25 (BioGRID) [PMID 28986522]; TBCE (BioGRID) [PMID 28986522]; TBCEL (BioGRID) [PMID 28986522]; TBRG4 (BioGRID) [PMID 28986522]; TCF20 (BioGRID) [PMID 34079125]; TCF21 (IntAct/BioGRID) [PMID 20211142]; TCF3 (BioGRID) [PMID 28986522]; TCOF1 (BioGRID) [PMID 34079125]; TCP1 (BioGRID) [PMID 19188445, 28986522]; TDG (DIP/BioGRID) [PMID 20696907, 28986522]; TDRD3 (BioGRID) [PMID 28986522]; TEDC1 (BioGRID) [PMID 28986522]; TEDC2 (BioGRID) [PMID 28986522]; TERF1 (IntAct/BioGRID) [PMID 21044950]; TERF2 (IntAct/BioGRID) [PMID 21044950]; TERF2IP (IntAct/BioGRID) [PMID 21044950]; TERT (BioGRID) [PMID 28986522]; TES (BioGRID) [PMID 28986522]; TEX10 (BioGRID) [PMID 34079125]; TEX22 (BioGRID) [PMID 28986522]; TEX264 (BioGRID) [PMID 28986522].
APEX1 interacts with TFAP4 (IntAct/BioGRID) [PMID 19505873]; TFDP2 (BioGRID) [PMID 28986522]; TFEB (BIND) [PMID 15674341]; TGFB1I1 (BioGRID) [PMID 28986522]; TGM1 (BioGRID) [PMID 28986522]; TGOLN2 (BioGRID) [PMID 35696571]; THADA (BioGRID) [PMID 28986522]; THOC2 (BioGRID) [PMID 28986522, 34079125]; THOC3 (BioGRID) [PMID 28986522]; THRAP3 (BioGRID) [PMID 28986522]; THUMPD3 (BioGRID) [PMID 28986522]; THUMPD3-AS1 (BioGRID) [PMID 28986522]; TIAL1 (BioGRID) [PMID 28986522]; TIMM10 (BioGRID) [PMID 28986522]; TJAP1 (BioGRID) [PMID 28986522]; TLE3 (BioGRID) [PMID 28986522]; TLK2 (BioGRID) [PMID 28986522]; TLN1 (BioGRID) [PMID 28986522]; TM2D2 (BioGRID) [PMID 28986522]; TMCC1 (BioGRID) [PMID 28986522]; TMEM126B (BioGRID) [PMID 28986522]; TMEM161A (BioGRID) [PMID 28986522]; TMEM184A (BioGRID) [PMID 28986522]; TMEM9 (BioGRID) [PMID 28986522]; TMOD1 (BioGRID) [PMID 28986522].
APEX1 interacts with TMPRSS3 (BioGRID) [PMID 28986522]; TNF (BIND) [PMID 15674341]; TNFAIP3 (BIND/BioGRID) [PMID 15674341, 28986522]; TNFRSF10A (BioGRID) [PMID 28986522]; TNFRSF12A (BioGRID) [PMID 28986522]; TOP2B (BioGRID) [PMID 34079125]; TOPBP1 (BioGRID) [PMID 34079125]; TP53 (BIND/BioGRID/HPRD) [PMID 9119221, 15824742]; TP73 (BioGRID) [PMID 28986522]; TPCN2 (BioGRID) [PMID 28986522]; TPM1 (BioGRID) [PMID 28986522]; TPM4 (BioGRID) [PMID 28986522]; TPP1 (BioGRID) [PMID 28986522]; TPT1 (BioGRID) [PMID 28986522]; TPX2 (BioGRID) [PMID 34079125]; TRA2B (BioGRID) [PMID 28986522]; TRAF2 (BioGRID) [PMID 17599408]; TRAF4 (BioGRID) [PMID 28986522]; TRAF6 (IntAct) [PMID 17353931]; TRAP1 (BioGRID) [PMID 28986522]; TRAPPC10 (BioGRID) [PMID 28986522]; TRERF1 (BIND) [PMID 15674341]; TRIM17 (BioGRID) [PMID 28986522]; TRIM24 (BioGRID) [PMID 34079125]; TRIM26 (BioGRID) [PMID 28986522].
APEX1 interacts with TRIM46 (BioGRID) [PMID 28986522]; TRIM6 (BioGRID) [PMID 28986522]; TRIM67 (BioGRID) [PMID 36215168]; TRIP12 (BioGRID) [PMID 34079125]; TRMT1 (BioGRID) [PMID 28986522]; TRMT44 (BioGRID) [PMID 28986522]; TRPS1 (BioGRID) [PMID 28986522]; TSC2 (BioGRID) [PMID 28986522]; TSEN34 (BioGRID) [PMID 28986522]; TSFM (BioGRID) [PMID 28986522]; TSN (BioGRID) [PMID 28986522]; TSPAN4 (BioGRID) [PMID 28986522]; TSPAN9 (BioGRID) [PMID 28986522]; TTC3 (BioGRID) [PMID 28986522]; TTK (BioGRID) [PMID 28986522]; TUBA1A (BioGRID) [PMID 28986522]; TUBA1B (BioGRID) [PMID 28986522]; TUBD1 (BioGRID) [PMID 28986522]; TUBGCP2 (BioGRID) [PMID 28986522]; TUT4 (BioGRID) [PMID 28986522]; TVP23A (BioGRID) [PMID 28986522]; TWF2 (BioGRID) [PMID 22863883]; TXN (BIND/IntAct/DIP/BioGRID/HPRD) [PMID 2001356, 8736558, 11118054, 22863883]; TXNRD1 (BioGRID) [PMID 15824742, 22863883]; UACA (BioGRID) [PMID 28986522].
APEX1 interacts with UBA5 (BioGRID) [PMID 28986522]; UBAC2 (BioGRID) [PMID 28986522]; UBE2D1 (BioGRID) [PMID 28986522]; UBE2D4 (BioGRID) [PMID 28986522]; UBE2I (BioGRID/HPRD) [PMID 12110916]; UBE2V1 (BioGRID) [PMID 28986522]; UBFD1 (BioGRID) [PMID 28986522]; UBR3 (BioGRID) [PMID 21933813]; UBTF (BioGRID) [PMID 34079125]; UBXN6 (BioGRID) [PMID 28986522]; UGP2 (BioGRID) [PMID 28986522]; UHRF1 (BioGRID) [PMID 28986522]; ULBP3 (BIND) [PMID 15674341]; UNC5C (BioGRID) [PMID 28986522]; UNG (BioGRID) [PMID 28986522]; URB1 (BioGRID) [PMID 34079125]; URGCP (BioGRID) [PMID 28986522]; UROD (BioGRID) [PMID 28986522]; USE1 (BioGRID) [PMID 28986522]; USF2 (BioGRID) [PMID 28986522]; USP19 (BioGRID) [PMID 28986522]; USP28 (BioGRID) [PMID 28986522]; USP36 (BioGRID) [PMID 34079125]; USP6 (BioGRID) [PMID 28986522]; UTP14A (BioGRID) [PMID 34079125].
APEX1 interacts with UTP3 (BioGRID) [PMID 34079125]; UVRAG (BioGRID) [PMID 28986522]; VAC14 (BioGRID) [PMID 28986522]; VAMP1 (BioGRID) [PMID 28986522]; VANGL1 (BioGRID) [PMID 28986522]; VARS2 (BioGRID) [PMID 28986522]; VEGFA (BioGRID) [PMID 28986522]; VIRMA (BioGRID) [PMID 29507755]; VPS28 (BioGRID) [PMID 28986522]; VPS8 (BioGRID) [PMID 28986522]; VTI1A (BioGRID) [PMID 28986522]; WAPL (BioGRID) [PMID 34079125]; WDR1 (BioGRID) [PMID 28986522]; WDR20 (BioGRID) [PMID 28986522]; WDR43 (BioGRID) [PMID 34079125]; WDR45 (BioGRID) [PMID 28986522]; WDR46 (BioGRID) [PMID 28986522]; WDR5 (BioGRID) [PMID 33022573]; WDR70 (BioGRID) [PMID 34079125]; WDR77 (BioGRID) [PMID 19188445]; WDR90 (BioGRID) [PMID 28986522]; WDR91 (BioGRID) [PMID 28986522]; WIZ (BioGRID) [PMID 34079125]; WRAP53 (BioGRID) [PMID 28986522]; WRNIP1 (BIND) [PMID 15674341].
APEX1 interacts with WWC1 (BioGRID) [PMID 28986522]; WWTR1 (BioGRID) [PMID 28986522]; XBP1 (BioGRID) [PMID 28986522]; XPOT (BioGRID) [PMID 22863883]; XRCC1 (IntAct/BioGRID/HPRD) [PMID 11707423, 19934257, 28986522]; XRCC5 (BioGRID) [PMID 8621488]; XRCC6 (BioGRID/HPRD) [PMID 8621488, 30585729, 34079125]; XRN2 (BioGRID) [PMID 34079125]; YAP1 (BioGRID) [PMID 28986522]; YARS2 (BioGRID) [PMID 28986522]; YBX1 (IntAct/BioGRID) [PMID 20856196, 28986522]; YIF1A (BioGRID) [PMID 28986522]; YIPF1 (BioGRID) [PMID 28986522]; YTHDC1 (BioGRID) [PMID 34079125]; YY1 (BioGRID) [PMID 34079125]; ZBTB14 (BioGRID) [PMID 28986522]; ZBTB44 (BioGRID) [PMID 28986522]; ZBTB48 (BioGRID) [PMID 28986522]; ZBTB9 (BioGRID) [PMID 34079125]; ZC3H14 (BioGRID) [PMID 28986522]; ZC3HAV1 (BioGRID) [PMID 28986522]; ZCCHC10 (BioGRID) [PMID 28986522]; ZEB1 (BioGRID) [PMID 28986522]; ZFAND2A (BioGRID) [PMID 28986522]; ZFP30 (BioGRID) [PMID 28986522].
APEX1 interacts with ZFR2 (BioGRID) [PMID 26344197]; ZGPAT (BioGRID) [PMID 28986522]; ZKSCAN4 (BioGRID) [PMID 34079125]; ZKSCAN8 (BioGRID) [PMID 28986522]; ZMYM1 (BioGRID) [PMID 28986522]; ZMYM4 (BioGRID) [PMID 34079125]; ZMYND8 (BioGRID) [PMID 28986522]; ZNF12 (BioGRID) [PMID 28986522]; ZNF131 (BioGRID) [PMID 34079125]; ZNF136 (BioGRID) [PMID 34079125]; ZNF146 (BioGRID) [PMID 34079125]; ZNF148 (BioGRID) [PMID 34079125]; ZNF185 (BioGRID) [PMID 28986522]; ZNF189 (BioGRID) [PMID 28986522]; ZNF205 (BioGRID) [PMID 28986522]; ZNF236 (BioGRID) [PMID 28986522]; ZNF24 (BioGRID) [PMID 34079125]; ZNF280C (BioGRID) [PMID 28986522, 34079125]; ZNF281 (BioGRID) [PMID 28986522, 34079125]; ZNF292 (BioGRID) [PMID 34079125]; ZNF362 (BioGRID) [PMID 34079125]; ZNF384 (BioGRID) [PMID 34079125]; ZNF48 (BioGRID) [PMID 28986522]; ZNF506 (BioGRID) [PMID 28986522]; ZNF512 (BioGRID) [PMID 34079125].
APEX1 interacts with ZNF512B (BioGRID) [PMID 34079125]; ZNF516 (BioGRID) [PMID 34079125]; ZNF536 (BioGRID) [PMID 34079125]; ZNF568 (BioGRID) [PMID 28986522]; ZNF573 (BioGRID) [PMID 28986522]; ZNF598 (BioGRID) [PMID 28986522]; ZNF638 (BioGRID) [PMID 28986522]; ZNF644 (BioGRID) [PMID 34079125]; ZNF711 (BioGRID) [PMID 34079125]; ZNF767P (BioGRID) [PMID 28986522]; ZNF780A (BioGRID) [PMID 34079125]; ZNF79 (BioGRID) [PMID 28986522]; ZNF841 (BioGRID) [PMID 28986522]; ZNG1C (BioGRID) [PMID 28986522]; ZNG1E (BioGRID) [PMID 28986522]; ZNHIT3 (BioGRID) [PMID 28986522]; ZRANB1 (BioGRID) [PMID 35944360]; ZSCAN18 (BioGRID) [PMID 34079125]; ZSCAN21 (BioGRID) [PMID 34079125]; ZSCAN32 (BioGRID) [PMID 28986522]; ZSWIM7 (BioGRID) [PMID 28986522]; ZSWIM8 (BioGRID) [PMID 28986522]; ZWILCH (BioGRID) [PMID 28986522]; ZWINT (BioGRID) [PMID 28986522].
APEX1 is in a complex with CITED1 (CORUM) [PMID 15735682]; HIF1A (CORUM) [PMID 15735682]; HUS1 (CORUM) [PMID 17426133]; RAD1 (CORUM) [PMID 17426133]; RAD9A (CORUM) [PMID 17426133]; STAT3 (CORUM) [PMID 15735682].